Gene-disease associations from all sources, text mining included, DisGeNET
Organism: Homo sapiens
Each line gives the genes, then the name.

HTC2 -> 4p16.3 microduplication syndrome
CHD7 -> 4q partial monosomy syndrome
SCD5, LINC00575 -> 4q21 microdeletion syndrome
PRPS1 -> 5-minute APGAR score of 1
USP9X -> 5-minute APGAR score of 5
OPLAH, GSS -> 5-oxoprolinase deficiency
SLC1A3 -> 5p13 microduplication syndrome
MEF2C -> 5q14.3 microdeletion syndrome
NSD1 -> 5q35 microduplication syndrome
TPMT -> 6 alpha mercaptopurine sensitivity
HOXD13, SHH, LMBR1 -> 6 metacarpals
G6PD -> 6-Phosphogluconolactonase Deficiency
PTS, GCH1, PAH, PRL, TH -> 6-pyruvoyl-tetrahydropterin synthase deficiency
ERMARD -> 6q terminal deletion syndrome
PLAGL1, HYMAI -> 6q24-Related Transient Neonatal Diabetes Mellitus
ARID1B -> 6q25 microdeletion syndrome
DHCR7 -> 7-Dehydrocholesterol Reductase Deficiency
FOXP2 -> 7q31 microdeletion syndrome
ANK1 -> 8p11.2 deletion syndrome
FREM1 -> 9p partial monosomy syndrome
PTCH1 -> 9q22.3 Microdeletion
EDNRB -> ABCD syndrome
MTTP -> ABDOMINAL OBESITY-METABOLIC SYNDROME 1
DYRK1B, AHDC1 -> ABDOMINAL OBESITY-METABOLIC SYNDROME 3
SLC9A6, RFC1 -> ABSSSI
ADH1B -> ABUSE NEGLECT
SLC4A1 -> ACANTHOCYTOSIS DUE TO BAND 3 HT
MDM2 -> ACCELERATED TUMOR FORMATION, SUSCEPTIBILITY TO
GNAT2 -> ACHROMATOPSIA 4
PDE6H -> ACHROMATOPSIA 6
ATF6 -> ACHROMATOPSIA 7
NCSTN -> ACNE INVERSA, FAMILIAL, 1
PSENEN -> ACNE INVERSA, FAMILIAL, 2, WITH OR WITHOUT DOWLING-DEGOS DISEASE
PSEN1 -> ACNE INVERSA, FAMILIAL, 3
CCR5AS -> ACQUIRED IMMUNODEFICIENCY SYNDROME, DELAYED PROGRESSION TO
IL4R -> ACQUIRED IMMUNODEFICIENCY SYNDROME, SLOW PROGRESSION TO
PRKAR1A, PDE4D -> ACRODYSOSTOSIS 1 WITH OR WITHOUT HORMONE RESISTANCE
PDE4D, PRKAR1A -> ACRODYSOSTOSIS 2 WITH OR WITHOUT HORMONE RESISTANCE
POLR1A, TP53 -> ACROFACIAL DYSOSTOSIS, CINCINNATI TYPE
ZSWIM6 -> ACROMELIC FRONTONASAL DYSOSTOSIS
